Williams-Beuren syndrome
Homo sapiens, DISEASES (Jensen lab), knowledge channel; confidence from 1 to 5

A syndrome that is characterized by mild to moderate intellectual disability, a broad forehead, a short nose with a broad tip, full cheeks, and a wide mouth with full lips and difficulty with visual-spatial tasks and has material basis in hemizygous deletion of 1.5 to 1.8 Mb on chromosome 7q11.23.

Identifier: DOID:1928
Synonyms: Beuren syndrome; chromosome 7q11.23 deletion syndrome; chromosome 7q11.23 deletion syndrome, 1.5- to 1.8-MB; Fanconi Schlesinger syndrome; hypercalcemia-supravalvar aortic stenoses; hypercalcemia supravalvar aortic stenosis
Parent terms: is a autosomal dominant disease; is a chromosomal deletion syndrome; is a intellectual disability; is a supravalvular aortic stenosis
Child terms with annotated genes: 7q11.23 duplication syndrome (2)

Genes annotated directly (3):
- BAZ1B (bromodomain adjacent to zinc finger domain 1B): confidence 5, MedlinePlus | confidence 4, UniProtKB-KW
- BCL7B (BAF chromatin remodeling complex subunit BCL7B): confidence 5, MedlinePlus | confidence 4, UniProtKB-KW
- LIMK1 (LIM domain kinase 1): confidence 5, MedlinePlus | confidence 4, UniProtKB-KW

Genes annotated directly: confidence 5, MedlinePlus (25):
TMEM270, CLDN3, RFC2, BUD23, GTF2IRD1, NSUN5, GTF2I, STX1A, ABHD11, FZD9, CLDN4, TBL2, LAT2, METTL27, hsa-miR-590-5p, ELN, DNAJC30, VPS37D, FKBP6, TRIM50, NCF1, EIF4H, GTF2IRD2, CLIP2, MLXIPL
